Organism: Homo sapiens
Source: Enrichr library HuBMAP ASCTplusB augmented 2022
Set type: marker genes of a cell type
Resource: https://hubmapconsortium.github.io/ccf-asct-reporter/

Genes (104):
- ABRAXAS1 (abraxas 1, BRCA1 A complex subunit)
- ADCY1 (adenylate cyclase 1)
- AFG2A (AAA ATPase AFG2A)
- ALG11 (ALG11 alpha-1,2-mannosyltransferase)
- APLF (aprataxin and PNKP like factor)
- ARHGAP11B (Rho GTPase activating protein 11B)
- ATG10 (autophagy related 10)
- BTBD7 (BTB domain containing 7)
- CCDC90B (coiled-coil domain containing 90B)
- CDKAL1 (CDKAL1 threonylcarbamoyladenosine tRNA methylthiotransferase)
- CEP112 (centrosomal protein 112)
- CEP135 (centrosomal protein 135)
- CEP57L1 (centrosomal protein 57 like 1)
- CNR1 (cannabinoid receptor 1)
- CPSF2 (cleavage and polyadenylation specific factor 2)
- CYP20A1 (cytochrome P450 family 20 subfamily A member 1)
- DLEU1 (deleted in lymphocytic leukemia 1)
- DNAJC10 (DnaJ heat shock protein family (Hsp40) member C10)
- EFCAB11 (EF-hand calcium binding domain 11)
- EFHC1 (EF-hand domain containing 1)
- EPHB1 (EPH receptor B1)
- ERCC4 (ERCC excision repair 4, endonuclease catalytic subunit)
- ESCO1 (establishment of sister chromatid cohesion N-acetyltransferase 1)
- FAAP24 (FA core complex associated protein 24)
- FAM131B (family with sequence similarity 131 member B)
- FBXL7 (F-box and leucine rich repeat protein 7)
- FER (FER tyrosine kinase)
- FNDC5 (fibronectin type III domain containing 5)
- FREM1 (FRAS1 related extracellular matrix 1)
- GALK2 (galactokinase 2)
- GDAP2 (ganglioside induced differentiation associated protein 2)
- GEMIN6 (gem nuclear organelle associated protein 6)
- GPATCH2 (G-patch domain containing 2)
- GPR157 (G protein-coupled receptor 157)
- HERC4 (HECT and RLD domain containing E3 ubiquitin protein ligase 4)
- HOOK3 (hook microtubule tethering protein 3)
- ICE2 (interactor of little elongation complex ELL subunit 2)
- INTS6 (integrator complex subunit 6)
- KDM5A (lysine demethylase 5A)
- KIAA0586 (KIAA0586)
- KIT (KIT proto-oncogene, receptor tyrosine kinase)
- LCLAT1 (lysocardiolipin acyltransferase 1)
- LPP (LIM domain containing preferred translocation partner in lipoma)
- LRRC57 (leucine rich repeat containing 57)
- MEAK7 (MTOR associated protein MEAK7)
- METTL8 (methyltransferase 8, tRNA N3-cytidine)
- MGA (MAX dimerization protein MGA)
- MMS22L (MMS22 like, DNA repair protein)
- MPHOSPH9 (M-phase phosphoprotein 9)
- MRPL42 (mitochondrial ribosomal protein L42)
- MSH3 (mutS homolog 3)
- MTPAP (mitochondrial poly(A) polymerase)
- NBEA (neurobeachin)
- NMNAT1 (nicotinamide nucleotide adenylyltransferase 1)
- NOL9 (nucleolar protein 9)
- NUBPL (NUBP iron-sulfur cluster assembly factor, mitochondrial)
- PCBD2 (pterin-4 alpha-carbinolamine dehydratase 2)
- PPM1L (protein phosphatase, Mg2+/Mn2+ dependent 1L)
- PRELID2 (PRELI domain containing 2)
- PTPN14 (protein tyrosine phosphatase non-receptor type 14)
- PUM3 (pumilio RNA binding family member 3)
- QTRT2 (queuine tRNA-ribosyltransferase accessory subunit 2)
- RBM28 (RNA binding motif protein 28)
- RCL1 (RNA terminal phosphate cyclase like 1)
- RP11-849H4.2
- RPGRIP1L (RPGRIP1 like)
- RUNX1T1 (RUNX1 partner transcriptional co-repressor 1)
- SBF2 (SET binding factor 2)
- SCLT1 (sodium channel and clathrin linker 1)
- SLC35D4 (solute carrier family 35 member D4)
- SLC4A7 (solute carrier family 4 member 7)
- SLC60A2 (solute carrier family 60 member 2)
- SMAD2 (SMAD family member 2)
- SNTB2 (syntrophin beta 2)
- SPARC (secreted protein acidic and cysteine rich)
- SPICE1 (spindle and centriole associated protein 1)
- SRFBP1 (serum response factor binding protein 1)
- STK3 (serine/threonine kinase 3)
- STOX2 (storkhead box 2)
- STXBP4 (syntaxin binding protein 4)
- SYDE2 (synapse defective Rho GTPase homolog 2)
- TAF8 (TATA-box binding protein associated factor 8)
- TAMM41 (TAM41 mitochondrial translocator assembly and maintenance homolog)
- TBC1D31 (TBC1 domain family member 31)
- THADA (THADA armadillo repeat containing)
- TMEM67 (transmembrane protein 67)
- TOR1AIP2 (torsin 1A interacting protein 2)
- TRIP11 (thyroid hormone receptor interactor 11)
- TRPM7 (transient receptor potential cation channel subfamily M member 7)
- UBE3D (ubiquitin protein ligase E3D)
- UGGT2 (UDP-glucose glycoprotein glucosyltransferase 2)
- ULK4 (unc-51 like kinase 4)
- VTI1A (vesicle transport through interaction with t-SNAREs 1A)
- XPNPEP3 (X-prolyl aminopeptidase 3)
- XRCC2 (X-ray repair cross complementing 2)
- ZNF101 (zinc finger protein 101)
- ZNF268 (zinc finger protein 268)
- ZNF321P (zinc finger protein 321, pseudogene)
- ZNF451 (zinc finger protein 451)
- ZNF480 (zinc finger protein 480)
- ZNF557 (zinc finger protein 557)
- ZNF70 (zinc finger protein 70)
- ZNF766 (zinc finger protein 766)
- ZRANB3 (zinc finger RANBP2-type containing 3)

Set: Inh L1-6 LAMP5 AARD - Brain
